Organism: Homo sapiens
Source: miEAA, NPInter mature

microRNAs (24):
hsa-miR-130a-3p, hsa-miR-130b-3p, hsa-miR-135b-5p, hsa-miR-136-3p, hsa-miR-219a-5p, hsa-miR-301a-3p, hsa-miR-301b-3p, hsa-miR-34a-3p, hsa-miR-34c-5p, hsa-miR-369-3p, hsa-miR-374a-3p, hsa-miR-374b-3p, hsa-miR-379-3p, hsa-miR-384, hsa-miR-4295, hsa-miR-449a, hsa-miR-449b-3p, hsa-miR-452-3p, hsa-miR-454-3p, hsa-miR-4676-3p, hsa-miR-670-5p, hsa-miR-6835-3p, hsa-miR-892c-3p, hsa-miR-9-5p

microRNA set: AF127936.5
